pentose-phosphate shunt
Candida parapsilosis CDC317, Gene Ontology annotations

The metabolic process in which glucose-6-phosphate is oxidized to form carbon dioxide (CO2) and ribulose 5-phosphate, coupled to reduction of NADP+ to NADPH; ribulose 5-P then enters a series of reactions that can yield biosynthetic precursors (ribose-5-phosphate and erythrose-4-phosphate) and glycolytic intermediates (fructose-6-phosphate and glyceraldehyde-3-phosphate).

Identifier: GO:0006098
Synonyms: hexose monophosphate pathway; pentose phosphate pathway; pentose phosphate shunt; pentose-phosphate pathway
Parent terms: is a NADPH regeneration; is a glucose 6-phosphate metabolic process
Child terms with annotated genes: pentose-phosphate shunt, non-oxidative branch (1)
Aspect: biological process
Evidence codes: IEA electronic annotation

Genes annotated directly (3):
- CPAR2_405160 (uncharacterized protein): acts upstream of or within, IEA
- GND1 (phosphogluconate dehydrogenase (decarboxylating)): acts upstream of or within, IEA
- SOL3 (6-phosphogluconolactonase): acts upstream of or within, IEA

Further genes annotated to more specific terms (1):
RKI1
